Organism: Homo sapiens
Source: Harmonizome dataset GO Molecular Function Annotations 2015
Set type: molecular function

Genes (12):
SPATA13, PREX2, TIAM1, VAV3, EPS8L1, DOCK2, VAV1, FARP2, FARP1, ALS2, ARHGEF2, EPS8L2

Set: rac guanyl-nucleotide exchange factor activity
Stimulates the exchange of guanyl nucleotides associated with a GTPase of the Rac family. Under normal cellular physiological conditions, the concentration of GTP is higher than that of GDP, favoring the replacement of GDP by GTP in association with the GTPase. (Gene Ontology, GO_0030676)
Link: http://amigo.geneontology.org/amigo/term/GO:0030676
